GO term: coenzyme A transmembrane transporter activity
Species: Xenopus tropicalis
Database: Gene Ontology annotations
Description: Enables the transfer of coenzyme A from one side of a membrane to the other. Coenzyme A, 3'-phosphoadenosine-(5')diphospho(4')pantatheine, is an acyl carrier in many acylation and acyl-transfer reactions in which the intermediate is a thiol ester.
Identifier: GO:0015228
Parent terms: is a organophosphate ester transmembrane transporter activity; is a nucleobase-containing compound transmembrane transporter activity; is a sulfur compound transmembrane transporter activity
Aspect: molecular function
Evidence codes: IBA biological aspect of ancestor; ISS sequence or structural similarity

Genes annotated directly (3):
- slc25a16 (solute carrier family 25 member 16): enables, IBA
- slc25a17 (solute carrier family 25 member 17): enables, IBA
- slc25a42 (solute carrier family 25 member 42): enables, ISS
